PMC2634254__F2
Homo sapiens, Harmonizome dataset PFOCR Pathway Figure Associations 2023

Embryonic liver development (Pathway Figure Optical Character Recognition, )

Study: PMC2634254
Link: https://pfocr.wikipathways.org/figures/PMC2634254__F2.html
Set type: pathway

Genes (8):
AFP, ALB, BMP4, FGF1, FGF2, HGF, HNF4A, PROX1
